Organism: Homo sapiens
Source: Harmonizome dataset HuGE Navigator Gene-Phenotype Associations
Set type: phenotype
Association: gene-phenotype associations by automated GWAS curation
Measurement: genetic association by text-mining

Genes (8):
- CCL2 (C-C motif chemokine ligand 2)
- IL1RN (interleukin 1 receptor antagonist)
- CCR2 (C-C motif chemokine receptor 2)
- IL1B (interleukin 1 beta)
- COL5A1 (collagen type V alpha 1 chain)
- HTR2A (5-hydroxytryptamine receptor 2A)
- IL6 (interleukin 6)
- COL2A1 (collagen type II alpha 1 chain)

Gene list: Cumulative Trauma Disorders
